# embryonic skeletal joint morphogenesis

Organism: Bos taurus
Source: Gene Ontology annotations
Aspect: biological process
Evidence codes: IBA biological aspect of ancestor; IEA electronic annotation

The process in which the anatomical structures of skeletal joints are generated and organized during the embryonic phase. A skeletal joint is the connecting structure between the bones of the skeleton.

Genes annotated directly (5):
- COL2A1 (collagen type II alpha 1 chain): involved in, IEA
- HOXC11 (homeobox C11): involved in, IBA
- HOXD11 (homeobox D11): involved in, IBA
- OSR1 (odd-skipped related transcription factor 1): involved in, IEA
- HOXA11 (homeobox A11): involved in, IBA

Identifier: GO:0060272
Parent terms: is a embryonic skeletal system morphogenesis; part of embryonic skeletal joint development
Child terms with annotated genes: embryonic skeletal limb joint morphogenesis (1)
